Cell type: Cvp, Blood
Species: Homo sapiens
Database: singleCellBase
Papers: In_ivo Generation of Post-infarct Human Cardiac Muscle by Laminin-Promoted Cardiovascular Progenitors
Tissue: Blood

Markers, PMID 30893597 (3):
MEF2C, TBX5, ISL1
